organophosphate
Homo sapiens, Harmonizome dataset GeneRIF Biological Term Annotations

Set type: biological term
Association: gene-biological term associations from literature-supported statements describing functions of genes
Measurement: association by literature curation

Genes (10):
PON1, PON3, CRP, PON2, PLA2G7, GSTP1, GSTM1, ACHE, GSTT1, CYP2D6
